GO term: lysozyme activity
Species: Gallus gallus
Database: Gene Ontology annotations
Description: Catalysis of the hydrolysis of the beta-(1->4) linkages between N-acetylmuramic acid and N-acetyl-D-glucosamine residues in a peptidoglycan.
Identifier: GO:0003796
Synonyms: 1,4-N-acetylmuramidase activity; mucopeptide glucohydrolase activity; mucopeptide N-acetylmuramoylhydrolase activity; muramidase activity; N,O-diacetylmuramidase activity
Parent terms: is a hydrolase activity, hydrolyzing O-glycosyl compounds; is a peptidoglycan muralytic activity
Aspect: molecular function
Evidence codes: IBA biological aspect of ancestor; IDA direct assay; IEA electronic annotation

Genes annotated directly (4):
- LYZ (lysozyme): enables, IDA PMID:37167; IDA PMID:5440837; IEA; IBA
- LOC418701: enables, IEA; IBA
- LYG4 (lysozyme g4): enables, IEA; IBA
- LYG3 (lysozyme g3): enables, IEA; IBA
